HAND2
Homo sapiens, Harmonizome dataset Pathway Commons Protein-Protein Interactions

heart and neural crest derivatives expressed 2. The protein encoded by this gene belongs to the basic helix-loop-helix family of transcription factors. This gene product is one of two closely related family members, the HAND proteins, which are asymmetrically expressed in the developing ventricular chambers and play an essential role in cardiac morphogenesis. Working in a complementary fashion, they function in the formation of the right ventricle and aortic arch arteries, implicating them as mediators of congenital heart disease. In addition, this transcription factor plays an important role in limb and branchial arch development. [provided by RefSeq, Jul 2008] (NCBI Entrez Gene Database, 9464)

Link: http://www.ncbi.nlm.nih.gov/gene/9464
Set type: interacting protein
Association: protein-protein associations from low-throughput or high-throughput protein-protein interaction data
Measurement: association by data aggregation

Genes (15):
- HOXD13 (homeobox D13)
- CENPB (centromere protein B)
- PRKACA (protein kinase cAMP-activated catalytic subunit alpha)
- HEYL (hes related family bHLH transcription factor with YRPW motif like)
- GATA4 (GATA binding protein 4)
- UBC (ubiquitin C)
- PPP2R5D (protein phosphatase 2 regulatory subunit B'delta)
- COPS5 (COP9 signalosome subunit 5)
- NPM1 (nucleophosmin 1)
- EP300 (EP300 lysine acetyltransferase)
- PRKCA (protein kinase C alpha)
- TCF3 (transcription factor 3)
- PHOX2A (paired like homeobox 2A)
- HAND1 (heart and neural crest derivatives expressed 1)
- HEY2 (hes related family bHLH transcription factor with YRPW motif 2)
